Organism: Homo sapiens
Source: Enrichr
Each entry lists genes read from a pathway figure of a published paper.

PMC5835759 F1: ACE, NAMPT, MMP2, BDKRB2, AGTR1, TIMP1
PMC7501671 F8: FAS, ATG7, MTOR, EIF2A, ATF4, ATG12
PMC7140698 F9: DOT1L, MAVS, TBK1, IRF3, TRIM25
PMC3108692 F1: RHEB, MLST8, PTEN, TSC2, TSC1, MTOR
PMC7407683 F2: DGAT2, LPL, FAS, RDH10, FSHR, RARB
PMC6817752 F11: INSR, HNRNPK, SP1, ABCA1, IRS2, IDE, ABCG1, KLF4
PMC7848376 F5: ENDOG, BAD, BAX, FADD, IL2
PMC7807718 F6: SMAD3, SMAD2, FH, CAT, ELN, SMAD7, FLNB
PMC7589579 F2: NQO1, ABR, CD4, AHR, IDO1
PMC6932876 F1: SMAD3, MED23, SMAD2, SRF, ELK1
PMC6377309 F2: IRF1, TNF, NLK, RELB, SAMHD1
PMC7848966 F4: EBP, TNFSF15, XIAP, TNF, TRAF2, HIF1A
PMC6400144 F2: CYLD, IL6, SYK, STAT2, BCL3, IL3
PMC7241259 F2: ATF2, GSK3B, CDH1, LRP6, LRP5, ROR2
PMC7641192 F3: PLN, BCR, CAV3, MAK, MCU
PMC7821787 F1: RHEB, PTEN, TSC2, TSC1, RICTOR, EIF4E, DEPTOR, MTOR
PMC7729528 F1: MTRR, TCN2, MTHFD1, MTHFR, MTR
PMC4972037 F1: AR, PELP1, MOS, SRC, EGFR
PMC5688152 F7: GRHPR, ACD, GLA, ABAT, CS, SDHA
PMC4182113 F1: STAT1, STAT2, IRF9, TYK2, IFNAR1, JAK1, IFNAR2, JAK2
PMC7543045 F9: TBK1, IRF3, NLRP3, CASP1, IL18
PMC7349630 F2: CDH5, VWF, CDH1, PECAM1, CCN2, MTOR
PMC7290354 F5: BAD, PLP2, TSC2, TSC1, PDK1, MTOR, FOXO1
PMC7586430 F1: NEDD4, WWP1, NEDD4L, WWP2, ITCH
PMC7166192 F3: AIFM2, GPX4, TFRC, SLC11A2, LPCAT3, SLC40A1, ACSL4
PMC5336563 F2: CDK6, CCND1, CCNE1, DBH, CDK2
PMC7730964 F1a: PYGO2, BCL9, GSK3B, APC, LRP6, LRP5
PMC7650526 F6: TGFB1, SMAD3, SMAD2, SMAD4, SMAD7
PMC4620694 F1: RAD51, PARP2, BAD, PARP1, BRCA1, BRCA2, FANCF, EMSY
PMC7218030 F3: FOXQ1, CASP9, MMP2, BAX, CASP3, MMP9, MTOR
PMC6441195 F3: USP7, MACC1, PRDM16, MET, EZH2
PMC3666582 F7: STAT3, TRAF6, LBP, HMOX1, TYK2
PMC8039952 F4: CD86, DCT, CXCR4, CD80, CD28
PMC6895808 F1: RET, PAX8, TERT, CTNNB1, PPARG, TP53, PTEN, BRAF
PMC7508399 F5: CD86, MEF2D, RXRA, CD80, CD28, CS
PMC6953115 F2: HDAC5, HDAC4, TRPC4, IDH2, TRPC3, PLP2
PMC6879915 F1: APAF1, FAS, BAX, FADD, BID
PMC3633842 F6: INSR, ELF2, ELF3, GRB2, CRAT
PMC6703304 F2: APC, TLR9, PECAM1, TLR7, PDC
PMC7827308 F8: MYD88, IRF3, TLR8, IRF7, TLR7, ADAR, TLR3

Collection: PFOCR Pathways 2023
